# PEFICITINIB

Organism: Homo sapiens
Source: Probes & Drugs

Targets (4):
- JAK1 (Janus kinase 1): biochemical pActivity 8.41
- JAK2 (Janus kinase 2): biochemical pActivity 8.3
- JAK3 (Janus kinase 3): biochemical pActivity 9.15
- TYK2 (tyrosine kinase 2): biochemical pActivity 8.31
